Organism: Mus musculus
Source: Gene Ontology annotations
Aspect: biological process
Evidence codes: IBA biological aspect of ancestor; IC inferred by curator; IDA direct assay; IEA electronic annotation; IMP mutant phenotype; ISO sequence orthology; ISS sequence or structural similarity; NAS non-traceable author statement

Genes annotated directly (13):
- Star (steroidogenic acute regulatory protein): involved in, ISO; IEA
- Akr1c6 (aldo-keto reductase family 1, member C6): involved in, IDA PMID:7737980
- Hsd17b6 (hydroxysteroid (17-beta) dehydrogenase 6): involved in, IDA PMID:10537158
- Hsd17b1 (hydroxysteroid (17-beta) dehydrogenase 1): involved in, IDA PMID:9658408; IEA; IBA; ISO
- Hsd17b7 (hydroxysteroid (17-beta) dehydrogenase 7): involved in, IDA PMID:12732193; IDA PMID:9658408; IEA; ISO
- Hsd17b2 (hydroxysteroid (17-beta) dehydrogenase 2): involved in, ISS; ISO; IEA
- Hsd17b8 (hydroxysteroid 17-beta dehydrogenase 8): involved in, IC PMID:9712896; ISS; IBA; IEA; 1 more
- Gm2044 (predicted gene 2044): acts upstream of or within, IMP (occurs in follicular cell of ovary) PMID:37612724
- Bmpr1b (bone morphogenetic protein receptor, type 1B): involved in, NAS PMID:11416163
- Dhrs11 (dehydrogenase/reductase 11): involved in, IEA
- Rdh8 (retinol dehydrogenase 8): involved in, IEA
- Cyp19a1 (cytochrome P450, family 19, subfamily a, polypeptide 1): involved in, IMP PMID:16754860; IDA PMID:8440194; IMP PMID:9618522; ISO; 1 more
- Hsd17b12 (hydroxysteroid (17-beta) dehydrogenase 12): involved in, IMP PMID:25961203; IEA

GO term: estrogen biosynthetic process
The chemical reactions and pathways resulting in the formation of estrogens, C18 steroid hormones that can stimulate the development of female sexual characteristics. Also found in plants.
Identifier: GO:0006703
Synonyms: estrogen anabolism; estrogen biosynthesis; estrogen formation; estrogen synthesis; oestrogen biosynthesis; oestrogen biosynthetic process
Parent terms: is a estrogen metabolic process; is a hormone biosynthetic process; is a steroid hormone biosynthetic process
